renal fibrosis
Mus musculus (genes given as human orthologs), Harmonizome dataset MPO Gene-Phenotype Associations

Link: http://www.informatics.jax.org/searches/Phat.cgi?id=MP:0003985
Set type: phenotype
Association: gene-phenotype associations from phenotyping studies of knockout mice
Measurement: association by various assays depending on phenotype

Genes (54):
- MYO1E (myosin IE)
- LGMN (legumain)
- LIN7C (lin-7 cell polarity scaffold C)
- HSPA5 (heat shock protein family A (Hsp70) member 5)
- COL4A4 (collagen type IV alpha 4 chain)
- PTGS2 (prostaglandin-endoperoxide synthase 2)
- HRAS (HRas proto-oncogene, GTPase)
- GDNF (glial cell derived neurotrophic factor)
- APRT (adenine phosphoribosyltransferase)
- DACT3 (dishevelled binding antagonist of beta catenin 3)
- NOS3 (nitric oxide synthase 3)
- MTSS1 (MTSS I-BAR domain containing 1)
- AGT (angiotensinogen)
- COL4A3 (collagen type IV alpha 3 chain)
- TRPV5 (transient receptor potential cation channel subfamily V member 5)
- KCNN4 (potassium calcium-activated channel subfamily N member 4)
- AGTR1 (angiotensin II receptor type 1)
- LAMA5 (laminin subunit alpha 5)
- MPV17 (mitochondrial inner membrane protein MPV17)
- LEP (leptin)
- SMAD3 (SMAD family member 3)
- NPHS1 (NPHS1 adhesion molecule, nephrin)
- PTGIS (prostaglandin I2 synthase)
- VAV3 (vav guanine nucleotide exchange factor 3)
- CD151 (CD151 molecule (Raph blood group))
- ENTPD1 (ectonucleoside triphosphate diphosphohydrolase 1)
- PKD1 (polycystin 1, transient receptor potential channel interacting)
- DCN (decorin)
- CRIM1 (cysteine rich transmembrane BMP regulator 1)
- AQP2 (aquaporin 2)
- PKHD1 (PKHD1 ciliary IPT domain containing fibrocystin/polyductin)
- RRM2B (ribonucleotide reductase regulatory TP53 inducible subunit M2B)
- UOX (urate oxidase (pseudogene))
- NPHP3 (nephrocystin 3)
- GLIS2 (GLIS family zinc finger 2)
- GRHPR (glyoxylate and hydroxypyruvate reductase)
- CLU (clusterin)
- PDSS2 (decaprenyl diphosphate synthase subunit 2)
- CD1D (CD1d molecule)
- AGTR2 (angiotensin II receptor type 2)
- WT1 (WT1 transcription factor)
- VAV2 (vav guanine nucleotide exchange factor 2)
- SLC2A9 (solute carrier family 2 member 9)
- WWTR1 (WW domain containing transcription regulator 1)
- AGA (aspartylglucosaminidase)
- MAN2C1 (mannosidase alpha class 2C member 1)
- REN (renin)
- MAS1 (MAS1 proto-oncogene, G protein-coupled receptor)
- KL (klotho)
- UMOD (uromodulin)
- XDH (xanthine dehydrogenase)
- KCP (kielin cysteine rich BMP regulator)
- TNFRSF13B (TNF receptor superfamily member 13B)
- MAN2A1 (mannosidase alpha class 2A member 1)
